hippocampal mossy fiber
Macaca mulatta, Gene Ontology annotations

An axon of a hippocampal granule cell, including dentate gyrus granule cell and CA3 granule cell, characterized by expansions (mossy fiber expansions) giving the fibers a mossy appearance. These unmyelinated axons were first described by Ramon y Cajal.

Identifier: GO:0097457
Parent terms: is a axon
Child terms with annotated genes: dentate gyrus mossy fiber (1); hippocampal mossy fiber expansion (2)
Aspect: cellular component
Evidence codes: IEA electronic annotation

Genes annotated directly (1):
- SLC30A3 (solute carrier family 30 member 3): located in, IEA

Further genes annotated to more specific terms (3):
- TNN (tenascin N)
- MICAL1 (microtubule associated monooxygenase, calponin and LIM domain containing 1)
- MAPK8IP1 (mitogen-activated protein kinase 8 interacting protein 1)
